Organism: Homo sapiens
Source: Human Phenotype Ontology gene annotations

Genes with this phenotype in their diseases (1):
- ELP1 (elongator acetyltransferase complex subunit 1): Riley-Day syndrome (OMIM:223900)

Phenotype: Pupillary hypersensitivity to parasympathomimetic agents
A higher than normal tendency of parasympathomimetic agents to induce miosis.
Identifier: HP:6000993
Parent terms: is a Abnormal pupillary function
